Compounds and their targets, Probes & Drugs
Organism: Homo sapiens

PERILLYL ALCOHOL: FTL (biochemical pActivity 4.35); ALOX15 (biochemical pActivity 4.9); CYP1B1 (biochemical pActivity 5.7)
WAY-388514: FTL (biochemical pActivity 4.35); AMPC (biochemical pActivity 4.05); NPSR1 (biochemical pActivity 5.2)
PD230155: FTL (biochemical pActivity 4.35); AMPC (biochemical pActivity 4.35)
WAY-329897: FTL (biochemical pActivity 4.4)
WAY-345196: FTL (biochemical pActivity 4.4)
WAY-301861: FTL (biochemical pActivity 4.4)
WAY-311156: FTL (biochemical pActivity 4.4)
PD229364: FTL (biochemical pActivity 4.4)
PD233500: FTL (biochemical pActivity 4.4)
PD006341: FTL (biochemical pActivity 4.4); ALDH1A1 (biochemical pActivity 4.42)
WAY-351063: FTL (biochemical pActivity 4.4); ALDH1A1 (biochemical pActivity 4.6)
PD231138: FTL (biochemical pActivity 4.4); ALDH1A1 (biochemical pActivity 4.8); LEF (biochemical pActivity 5.4)
WAY-359931: FTL (biochemical pActivity 4.4); GAA (biochemical pActivity 4.25); RORC (biochemical pActivity 4.45)
WAY-388909: FTL (biochemical pActivity 4.4); HPGD (biochemical pActivity 4.55)
PD120239: FTL (biochemical pActivity 4.4); IMPA1 (biochemical pActivity 8.49)
PD226464: FTL (biochemical pActivity 4.4); LMNA (biochemical pActivity 4.45); ALOX12 (biochemical pActivity 5.45)
WAY-227320: FTL (biochemical pActivity 4.4); MAPT (biochemical pActivity 4.35); TSHR (biochemical pActivity 4.7)
WAY-625016: FTL (biochemical pActivity 4.4); MCOLN3 (biochemical pActivity 5.96; cellular pActivity 5.87); FBA (biochemical pActivity 4.75)
CL-430380: FTL (biochemical pActivity 4.4); NPC1 (biochemical pActivity 5.45); ALDH1A1 (biochemical pActivity 4.85)
WAY-625658: FTL (biochemical pActivity 4.4); POLB (biochemical pActivity 4.0); ALDH1A1 (biochemical pActivity 4.6)
dexamethasone valerate: FTL (biochemical pActivity 4.4); RORC (biochemical pActivity 4.78)
PD227838: FTL (biochemical pActivity 4.4); TGR (biochemical pActivity 4.47); THRB (biochemical pActivity 7.5)
PYRAZOPHOS: FTL (biochemical pActivity 4.4); TSHR (biochemical pActivity 4.8); MAPT (biochemical pActivity 4.35)
beta-CARYOPHYLLENE ALCOHOL: FTL (biochemical pActivity 4.45)
PD065492: FTL (biochemical pActivity 4.45)
WAY-314994: FTL (biochemical pActivity 4.45)
WAY-345223: FTL (biochemical pActivity 4.45)
WAY-348385: FTL (biochemical pActivity 4.45)
WAY-645876: FTL (biochemical pActivity 4.45)
TAXUSIN: FTL (biochemical pActivity 4.45)
PD225832: FTL (biochemical pActivity 4.45)
PD227623: FTL (biochemical pActivity 4.45)
PD229383: FTL (biochemical pActivity 4.45)
PD229391: FTL (biochemical pActivity 4.45)
PD230891: FTL (biochemical pActivity 4.45)
PD242407: FTL (biochemical pActivity 4.45)
WAY-340329: FTL (biochemical pActivity 4.45); AMPC (biochemical pActivity 6.05)
WAY-350355: FTL (biochemical pActivity 4.45); AMPC (biochemical pActivity 6.2)
Quinazoline alkaloid derivative 1: FTL (biochemical pActivity 4.45); FFP (biochemical pActivity 5.62)
WAY-385621: FTL (biochemical pActivity 4.45); HPGD (biochemical pActivity 4.5)
